# ARID5A (AT-rich interaction domain 5A)

Organism: Homo sapiens
Source: ChEA3 tissue library, lymphatic
Content: genes co-expressed with the factor in samples of this tissue

Co-expressed genes (300):
PBXIP1 PSTPIP1 JUNB PIK3IP1 ITK STING1 RALGDS CDC42SE1 ZDHHC18 ZNF831 ZFP36L2 JMJD7-PLA2G4B ITPRIPL1 CBX7 NLRP1 RP11-1094M14.8 TRAF1 TRERF1 CSRNP1 NIBAN1 ZAP70 SPOCK2 GPR171 IRF1 ADGRE5
ZFP36 MCL1 TIPARP TSEN54 PDCD1 SEMA4D GALM EZH1 IER2 SIGIRR CALY RNF19A DOK2 JAK3 SBDSP1 SH2D2A RP11-62H7.2 TSPYL2 CD7 PLK3 RAB27A CTRL RGL4 ZFYVE28 PLCD1
NLRP3 ERN1 RUNX3 RP11-114H7.1 SOD1P3 RP11-408P14.1 USP20 NTN5 MAP3K8 PNMA3 CORO7 CACNA1I CD226 COLGALT2 SARAF SYTL2 IMPDH1P10 TRAV3 FOSL2 GPRIN3 RTP5 RP11-686D22.10 PBX4 SYTL3 CYLD
NXF1 TNFAIP3 RORA PTGER4 TBX21 CASP8 RASA2 TPT1P7 NFKBIZ UPP1 SLAMF6 STAT5B FTH1P22 TRAV35 PRKCQ NLGN3 VAMP2 PLAAT4 APBB1 PIK3R5 HLA-F CSNK1D PER1 B4GALT3 KCNAB2
RP13-93L13.1 TRADD FCHSD1 DYNLT1 ICAM3 SERTAD1 SRSF7 SIGLEC18P DIP2A GIMAP7 TC2N JMJD6 PDE4D EML3 HNRNPLL SFI1 FYN RGS14 STAT5A TRAV27 PRKXP1 EID3 ARHGEF3 KANSL3 GZMK
FAS ENO2 WNT1 LEPROTL1 PLEKHF1 GPR155 STIM1 UNC13D ELL TNFSF12 GIMAP2 NFKBIA RPS15P9 GIMAP1 TSC22D3 KLF2 SNAI3 GIMAP1-GIMAP5 PARP8 HCST RASSF5 ZC3H12A KAT2B GZMM MATK
EMB SLC2A3 MRPL10 OSBPL7 GIPR DENND1C UBASH3A PCNX2 BTN3A1 ADPRM CMTM3 IL11RA SLA2 TRIM62 SRSF5 TMEM71 ICOS PTGER2 TCAF2 MYLIP RP11-693N9.2 DHRS12 RP11-61L23.2 GTF2B MLLT6
CD5 RASSF1 TRAV20 S1PR4 STAT4 ATG2A HAPLN3 DEF6 AC093838.4 FOSB RASAL3 HCG4 TAMALIN HPCAL4 POU6F1 MT-CYB IFRD1 GBP2 DBX1 RNF122 IKZF5 MAN2B2 CD2 SUN2 BRD1
ZNF862 RELA KIF21B PLCXD2 SERPINB1 WNT10B NLRC3 KHNYN RP11-475C16.1 FLT3LG IL18RAP TRBV6-8 INPP5K PDZD4 ABTB1 PPP2R2B CCND3 IL7R BTG2 RP11-958N24.2 AZIN2 SLC26A11 BICD1P1 TRAV25 ARRB2
EMD CREM TRBV10-1 HECA DUSP1 CD6 TNFRSF25 CCR4 GRM2 MADD CCNI2 SOCS3 SESN2 CLK1 P4HTM CLIP4 PHF1 ITGB2 SRGN NT5C3AP1 GPR132 PPM1M PIK3R1 RASA3 DUSP16
TRBV2 TIGIT ASTL C2CD4D GATA3 IL12RB1 MEI1 FGD3 BTN3A3 RINL DUSP2 RPS2P5 SLC75A1 CNNM3 JSRP1 DUSP8 CTD-2073O6.1 RNF125 LIME1 ATP2B4 EHD1 AGAP2 SOCS1 TUBA4A RBL2
GADD45B AREG NXT1 TRAV24 STIMATE-MUSTN1 N4BP2L1 RGCC TNFSF8 ADAM8 NFIL3 CCNH CARD19 CST7 TOMM20P2 DENND2D ZNF655 PDE3B ITGAL PPP1R15B FAM78A UBC CHKB-CPT1B NR4A1 CDKN2AIP SF3A1
